Organism: Xenopus laevis
Source: Alliance of Genome Resources disease annotations
Evidence codes: IEA electronic annotation

Associated genes (2):
- map2k1.S (mitogen-activated protein kinase kinase 1 S homeolog): implicated via orthology, IEA based on MAP2K1 (Hsa)
- map2k1.L (mitogen-activated protein kinase kinase 1 L homeolog): implicated via orthology, IEA based on MAP2K1 (Hsa)

Disease: cardiofaciocutaneous syndrome 3
A cardiofaciocutaneous syndrome that has material basis in heterozygous mutation in the MAP2K1 gene on chromosome 15q22.31.
Identifier: DOID:0111462
Synonyms: CFC3
Parent terms: is a autosomal dominant disease; is a cardiofaciocutaneous syndrome
